Organism: Homo sapiens
Source: miEAA, GO Annotations indirect mature

microRNAs (66):
- hsa-miR-615-3p
- hsa-miR-6883-5p
- hsa-let-7e-5p
- hsa-miR-4514
- hsa-miR-1321
- hsa-miR-6785-5p
- hsa-miR-6130
- hsa-miR-6799-5p
- hsa-miR-4756-5p
- hsa-miR-1273h-5p
- hsa-miR-7106-5p
- hsa-miR-7150
- hsa-miR-4763-3p
- hsa-miR-1249-5p
- hsa-miR-4430
- hsa-miR-1296-5p
- hsa-let-7a-5p
- hsa-miR-6127
- hsa-miR-6780a-5p
- hsa-miR-891a-3p
- hsa-miR-760
- hsa-miR-935
- hsa-miR-1911-3p
- hsa-miR-6808-5p
- hsa-miR-6842-3p
- hsa-miR-16-5p
- hsa-miR-4433a-3p
- hsa-miR-4510
- hsa-miR-3192-5p
- hsa-miR-877-3p
- hsa-miR-4692
- hsa-miR-598-3p
- hsa-miR-4505
- hsa-miR-4722-5p
- hsa-miR-3689c
- hsa-miR-4739
- hsa-miR-6797-5p
- hsa-miR-5787
- hsa-miR-4736
- hsa-miR-4433b-3p
- hsa-miR-6133
- hsa-miR-324-5p
- hsa-miR-940
- hsa-miR-30b-3p
- hsa-miR-3650
- hsa-miR-3652
- hsa-miR-484
- hsa-miR-149-3p
- hsa-miR-92a-3p
- hsa-miR-6893-5p
- hsa-miR-1207-5p
- hsa-miR-3688-5p
- hsa-miR-4645-5p
- hsa-miR-3937
- hsa-miR-1260b
- hsa-miR-4728-5p
- hsa-miR-6129
- hsa-miR-4673
- hsa-miR-941
- hsa-miR-34a-5p
- hsa-miR-3689a-3p
- hsa-let-7c-5p
- hsa-let-7b-5p
- hsa-miR-3689b-3p
- hsa-miR-644a
- hsa-miR-6779-5p

microRNA set: tRNA transcription (GO:0009304)
